# PLIN1

Organism: Homo sapiens
Source: Harmonizome dataset Pathway Commons Protein-Protein Interactions
Set type: interacting protein
Association: protein-protein associations from low-throughput or high-throughput protein-protein interaction data
Measurement: association by data aggregation

perilipin 1. The protein encoded by this gene coats lipid storage droplets in adipocytes, thereby protecting them until they can be broken down by hormone-sensitive lipase. The encoded protein is the major cAMP-dependent protein kinase substrate in adipocytes and, when unphosphorylated, may play a role in the inhibition of lipolysis. Alternatively spliced transcript variants varying in the 5' UTR, but encoding the same protein, have been found for this gene. [provided by RefSeq, Feb 2009] (NCBI Entrez Gene Database, 5346)

Genes (8):
- ABHD5 (abhydrolase domain containing 5, lysophosphatidic acid acyltransferase)
- CAV1 (caveolin 1)
- PPP1CA (protein phosphatase 1 catalytic subunit alpha)
- PPP1CB (protein phosphatase 1 catalytic subunit beta)
- PPP1CC (protein phosphatase 1 catalytic subunit gamma)
- PRKACA (protein kinase cAMP-activated catalytic subunit alpha)
- PRKACB (protein kinase cAMP-activated catalytic subunit beta)
- PRKACG (protein kinase cAMP-activated catalytic subunit gamma)

Link: http://www.ncbi.nlm.nih.gov/gene/5346
